Organism: Homo sapiens
Source: Human Phenotype Ontology gene annotations

Genes with this phenotype in their diseases (4):
- COL9A1 (collagen type IX alpha 1 chain): Multiple epiphyseal dysplasia due to collagen 9 anomaly (ORPHA:166002, occasional)
- COL9A2 (collagen type IX alpha 2 chain): Multiple epiphyseal dysplasia due to collagen 9 anomaly (ORPHA:166002, occasional)
- COL9A3 (collagen type IX alpha 3 chain): Multiple epiphyseal dysplasia due to collagen 9 anomaly (ORPHA:166002, occasional)
- MATN3 (matrilin 3): Multiple epiphyseal dysplasia type 5 (ORPHA:93311, frequent)

Further genes annotated to more specific terms (2):
- ARSL (arylsulfatase L)
- EIF2AK3 (eukaryotic translation initiation factor 2 alpha kinase 3)

Phenotype: Abnormality of the epiphyses of the feet
Any abnormality of the epiphyses of the feet.
Identifier: HP:0010631
Synonyms: Abnormality of the end part of the foot bone
Parent terms: is a Abnormal lower limb epiphysis morphology
Child terms with annotated genes: Abnormal toe epiphysis morphology (2)
